HT29
Homo sapiens, Harmonizome dataset Achilles Cell Line Gene Essentiality Profiles

Set type: cell line
Association: gene-cell line associations by sensitivity of cell line to gene knockdown
Measurement: relative cell proliferation

Increased fitness (233):
MORF4L1, PTPN12, ALG6, TTLL1, TGFB2, B3GNT2, SOX5, HTR4, ARID1B, ADAM21, TCF3, USPL1, SLC19A3, UBE2H, CRELD2, COMT, SLC26A1, TNNC2, H2BC11, ARHGEF1, NQO2, MS4A6E, PRAG1, STAT6, AP3M2,
SARDH, MGAT2, CXCL1, ADGRE5, PPM1D, IL18R1, CEBPA, MAT2B, CIRSR, NRAS, CASK, MRGPRF, SIX4, DBH, ZNF860, TIGD6, SLC16A1, CDC42, CKM, TMC7, PRKD1, ZNF728, RAF1, MBL2, ZNF493,
KRT85, OR56B1, DCST1, ADGRG6, TUFT1, TRIM7, EPS15, DTX2, CABP5, CREG1, MAPRE2, TNS1, HARS2, LTBR, TPST2, KDM4C, MIF, HNRNPH3, OR12D3, NRL, GIPR, IL21, PRKAR2A, SIM2, RNH1,
PRPSAP1, MGAT4C, ZNF568, PTPN1, SOX4, ROCK2, INPP5K, GPR183, GPR174, PPIH, ZNF479, PPME1, PRDX1, PBK, HOMEZ, DLX1, NID1, HMOX2, HNF1A, BAAT, ZNF680, CLCA4, ZNF35, SLC6A10P, NDST3,
CNOT4, IL22, CEBPZ, KRT7, SLC10A2, MST1R, HSD11B1L, PSMD5, PTPRCAP, ZNF579, ZHX2, ALG1, ADAMTS6, FRK, DEGS1, JOSD1, GRIN2B, IFT54, CEACAM6, NOCT, FOXL2, PLA2G2A, TFAP4, HIBCH, MAPT,
BBX, TXNDC5, PLCB3, BRD1, HSPA1B, CSF3, CHML, KLF6, DSCAM, SEC24C, OR2L3, CHD9, WIF1, PLXNA3, USP13, PHACTR1, CCL7, B3GNT5, S100A6, CNGA2, AKR1E2, CBLL2, STK32A, AFF4, ABR,
ENTPD5, TSPAN17, OR4K17, ORM2, ZNF248, GBX2, FFAR3, TRMT1, CDKN1C, USP20, S100A13, IMPACT, SOX30, SPHK1, NDUFC2-KCTD14, GPR135, PIP4K2C, SENP5, EIF2AK1, P3H2, SMARCC1, E2F1, TFAP2A, MCHR1, ADORA3,
DDX50, SLC16A14, ZNF665, MID1, CYP1A2, CETN3, IL20, GIT2, ZNF92, HMGXB4, NGF, ZNF124, ME2, KRT3, TLE1, PIK3R5, HBD, EFHD1, ZNF676, LMBR1, ADK, HOXB4, MARF1, EIF2D, PHOX2A,
MED1, SAR1B, PRSS33, GVINP1, OLFML2B, ZNF529, ZNF135, MAP3K21, ANK3, RND3, NFAT5, SBK1, AMDHD1, BOK, TIMP3, PIN1, TUBA3C, MYOC, ELOC, KIT, TAS1R1, CLIC2, TSN, GPAT4, POT1,
CXCL2, CERS5, LEPROT, EGLN1, KCNN2, GNGT2, PGM5, SHPRH

Decreased fitness (416):
SUMO2, C4BPB, SYTL2, CDH20, ABHD10, RECQL4, BMPR1A, MICU1, ILF2, APC, ETNK1, MMP26, SLC4A2, ANKRD17, KIR2DS1, SF3A3, KIR3DS1, PHF5A, KAT8, IMPDH2, YWHAE, SUPT16H, ACAT2, SCD, RGS19,
ELP3, PSMC1, RBM47, PPP3CB, CHAF1A, POLD4, PSMC6, RARS1, KCMF1, SQOR, CEACAM3, UBE2I, SCGB1A1, CHI3L2, HNF1B, CCNK, POLR1F, PREPL, CDK18, MAFK, GRIA2, ATP2B1, AP2M1, IARS2, PRPF8,
DOCK2, ATPAF2, EIF2B5, VPS13D, COX8A, RNF149, ST8SIA6, NUTF2, FDPS, ZNF788P, ECD, HS6ST2, PRKCZ, GRHL2, CDC5L, PTPRF, LRP12, YAP1, UGT2B4, ZRANB2, NUDT1, POLG2, ARHGDIG, XPNPEP3, LSM4,
MYBBP1A, EIF5A, PSMB6, CYP11B2, GGPS1, GMDS, MMP25, PGD, UBA2, HOMER2, SF3B4, RBX1, KLF5, EIF4A3, EP300, ASH2L, ADAMTS3, BACH2, PPIL4, RPS18, EBNA1BP2, MTHFD1, GCH1, NUP107, MED13L,
MGMT, PLA2R1, BAG6, SEC24D, DNAJC8, SLC39A7, BRAF, PFAS, RBM8A, CRKL, SUGT1, OXSM, SMPDL3B, JUP, GPR143, NR3C1, OC90, PPP2CA, CCDC146, FGF21, RPA3, SF3A1, COX10, CLK1, PSMD2,
HNRNPU, TOMM40, CARD9, KIR2DS4, CYP2C9, ARL2-SNX15, PREB, SRSF3, UNKL, ACTR3, SCAP, SNRPE, HES4, TIRAP, SLC28A3, PSMC5, COPE, AHCYL1, TUBB4B, ARL1, EIF5AL1, RNF34, TOP2A, PPT2-EGFL8, PHB2,
ADSS2, ARPC4, PDIA6, CSNK2B, SERPING1, RPS12, SLU7, LYN, GALE, HBE1, SRSF1, ARHGAP39, RPP40, SRSF7, DHPS, SULT4A1, EXOSC9, NCBP2, ISY1-RAB43, SMC2, WBP11, PSMD7, SLC6A9, DIP2A, ABCC13,
RBBP6, AKR1A1, IMP4, HAUS1, ABCB1, OR2T1, ARL13B, RAN, PRMT1, SLIT2, PNPT1, THPO, IL3RA, EIF3F, MAP2K3, QARS, IFT27, RAPGEF1, PDGFRA, WDR18, PHF11, ZNF571, ADCK5, SLC39A5, NKX2-5,
EIF4A1, TXNL4A, TRPM6, IGF2R, RBM25, TAF13, BRSK2, DDX46, TPR, SLC45A2, KIR2DS2, FOXB1, IGBP1, RREB1, TMED2, USP40, SCN11A, SMARCA5, CIB3, ATP6V1G2, L3MBTL2, LYRM7, ATP6V0C, POLR2C, NAT8,
CAP1, EIF2B3, SAMD4B, RPS29, FECH, PSMD13, GCLM, EEF2, GPR35, ACO2, ATP6V0A1, SF3A2, MLH1, PPWD1, VCP, SNRNP27, ITGA2B, RHOB, KIR3DL2, RPS15, PLD6, GGTLC1, HNRNPA0, UCN, ZNF800,
PPP6C, GADD45G, IL17RC, NPTN, TSC22D4, IL1B, PTPA, OR8A1, C1RL, OR5AU1, MTCH2, ZNF655, PAN2, PSMA2, TPMT, RPGR, SENP3-EIF4A1, IDE, MYF6, PLOD3, SLC16A5, RNASE6, SNRPD1, U2SURP, ERF,
KLK1, CHERP, OR7C2, OTUB2, PPP3CA, EXOSC8, RBM22, POLR2E, LARS1, PEX1, PSMB5, DLST, POLR2H, CWC22, CXCR2, RBM17, PABPN1, ZNF490, VPS13B, CAPN2, WARS1, UBE3B, CTNNBL1, TLE5, MRPS28,
DIMT1, SPARC, HRH2, GTF3C1, ARHGEF2, ADORA1, KRR1, NEDD8, ZNF738, PEX3, SSBP4, BIRC5, SYT9, MRPL12, PRKACG, SRP19, GLYCTK, VPS28, OR2S2, MYNN, DNM2, GALNTL5, IMMP2L, TNPO1, ISY1,
POC1A, ARPC4-TTLL3, LBX1, MADD, NDUFB9, HYOU1, SF3B3, H2AC8, VARS1, MYC, MRPS16, GZMH, AURKB, GALNT3, SNRPB2, TMED10, DARS1, AIFM1, LSM2, LY75, DAG1, BRD8, ADSL, OLIG3, HDAC8,
SYT13, PLRG1, CHST14, PSMD3, ZNF334, HSD17B10, SIRT2, ESM1, KLF15, ELOB, BAZ1B, PTGER3, POLR2F, TM7SF2, EIF3E, POLR2B, TFRC, TRIP13, OGDH, TEAD3, PIK3C2G, COQ3, DYNC1H1, THAP12, ABL1,
PDLIM5, NELL1, SPINK4, HSD11B2, ALG8, SLC25A3, RAB10, RAB20, PRKACA, CXCL16, PEX5, DNAJC7, SNX15, ENC1, TBC1D8B, FGFR1, MET, EIF3G, NDUFB2, DHRS4, SLC7A2, SUPT6H, GTPBP4, APOM, SUCLG2,
RAB43, LMO4, CAD, MXD3, ERCC1, POLR3B, SDHC, SNW1, CSNK1A1, CP, SSB, NPM1, RPL31, TBL1XR1, NACA4P, ELAC2
